Gene list: MP_ABNORMAL_HYALINE_CARTILAGE_MORPHOLOGY
Species: Mus musculus
Database: MSigDB 2026.2.Mm, Mammalian Phenotype Ontology
Description: any structural anomaly of the bluish-white, glassy, translucent nonvascular, resilient, flexible connective tissue; found primarily in articular cartilage, costal cartilages, the nasal septum, the larynx, and the trachea
Exact source: MP:0006429

Members (46):
Alx1 Arsb Bmp7 Cav1 Ccn2 Cdon Chuk Col11a1 Col11a2 Col2a1 Col9a1 Csgalnact1 Ctnnb1 Dlx5 Dlx6 Edil3 Fgfr2 Fgfr3 Flnb Fmod Foxc1 Gas1 Gdf5 Gdf6 Gli3
Gsc Gusb Hgd Hhat Hoxc10 Mbtps2 Mmp2 Nid2 Otx2 Pax6 Pax7 Pcsk6 Pkdcc Prg4 Pth1r Ror2 Satb2 Smad3 Tcof1 Tmem107 Vax1
